fungal-type cell wall organization
Nakaseomyces glabratus CBS 138, Gene Ontology annotations

A process that is carried out at the cellular level which results in the assembly, arrangement of constituent parts, or disassembly of the fungal-type cell wall.

Identifier: GO:0031505
Parent terms: is a cell wall organization; is a fungal-type cell wall organization or biogenesis
Child terms with annotated genes: fungal-type cell wall disassembly (3); fungal-type cell wall assembly (2)
Aspect: biological process
Evidence codes: IEA electronic annotation; IGI genetic interaction; IMP mutant phenotype; ISA sequence alignment

Genes annotated directly (11):
- ADA2 (chromatin-binding transcription regulator ADA2): acts upstream of or within, IMP PMID:29311082
- CHS3 (chitin synthase CHS3): acts upstream of or within, IMP PMID:21453325
- CHS3B (CHS3B): acts upstream of or within, IMP PMID:21453325
- CNA1: acts upstream of or within, IMP PMID:22690377
- CNB1 (calcineurin regulatory subunit B): acts upstream of or within, IMP PMID:22690377
- GAS1: acts upstream of or within, IGI with SGD:S000004924 PMID:11495979; IMP PMID:11495979
- GAS2 (1,3-beta-glucanosyltransferase): acts upstream of or within, IGI with SGD:S000004924 PMID:11495979; IMP PMID:11495979
- KNH1 (Knh1p): acts upstream of or within, IGI with CGD:CAL0127358, SGD:S000003710 PMID:9748432; ISA PMID:9748432
- KRE9 (Kre9p): acts upstream of or within, IGI with SGD:S000003710 PMID:9748432; IMP PMID:9748432; ISA PMID:9748432
- STE20 (mitogen-activated protein kinase kinase kinase kinase STE20): acts upstream of or within, IMP PMID:15164359
- YPS1 (pepsin-like aspartic protease): acts upstream of or within, IMP PMID:21299646

Genes annotated directly: acts upstream of or within, IEA (5):
CAGL0B02321g CAGL0I04312g CAGL0I06644g CAGL0K03003g KRE1

Shown not to apply (1):
- STE12: acts upstream of or within, IMP PMID:14622417

Further genes annotated to more specific terms (5):
CAGL0H10120g, CAGL0I00484g, CAGL0M04565g, ECM33, KRE5
